Organism: Homo sapiens
Source: Enrichr library Reactome 2022
Set type: genes taking part in a curated pathway
Resource: https://reactome.org/download-data

Genes (23):
CDK5, DOCK3, NTF3, PIK3CA, GRIN2B, NTRK2, PIGU, GRB2, NRAS, SHC1, CDK5R1, FRS2, RNASE1, HRAS, PLCG1, PIK3R1, NTF4, SOS1, TIAM1, FYN, PTPN11, FRS3, SRC

Set: Signaling By NTRK2 (TRKB) R-HSA-9006115
